microRNA set: Pi16
Species: Mus musculus
Database: miEAA, miRTarBase mature

microRNAs (2):
mmu-miR-331-3p, mmu-miR-3474
